Transcription factor: MAFK (MAF bZIP transcription factor K)
Species: Homo sapiens
Database: TFLink, small-scale evidence

Targets (1):
- NQO1 (NAD(P)H quinone dehydrogenase 1): chromatin immunoprecipitation assay, electrophoretic mobility shift assay, inferred by curator [GTRD, HTRI, ReMap, TRRUST]; PMID 29126285, 11013233, 27924024, 29087512, 22900683
